Organism: Mus musculus
Source: RegNetwork

Targets (2):
Cited4, Fem1b

Regulator: Phtf1 (putative homeodomain transcription factor 1)
